Gene set: GTEx Stomach 20-29 vs 60-69
Species: Homo sapiens
Database: Harmonizome dataset GTEx Tissue-Specific Aging Signatures
Description: aging signature described by "GTEx [Tissue] [Background Age] vs [Sample Age]" (Genotype Tissue Expression)
Set type: tissue sample
Association: gene-tissue sample associations by differential expression of gene across tissue samples
Measurement: gene expression by RNA-seq

Increased expression (194):
EYA4, CDKN2A, BTNL9, H2BC18, RGCC, ZNF678, HSF4, N4BP2L2-IT2, PON3, BTG1, DDIT4, IGFN1, ZNF571, CRYM, HAVCR1P1, NUTM2B-AS1, RGS1, LSMEM1, RGS11, FAM131C, ZNF721, ZNF431, OPHN1, PUS10, CLK1,
PLGLB1, TBX19, NSUN6, B3GAT2, KCNK2, CATSPER3, SLC14A1, CCNG2, GOLGA7B, ZNF493, MIR3677HG, FMO3, ATP1A1-AS1, LIMCH1, CEP57L1, PTGDR, PCBP1-AS1, ZNF254, KCNMB3, KRABD5, RPS4XP16, SPDYA, RNF152, CDKN2B, MIPOL1,
SCOC-AS1, KCNQ1OT1, SNRNP48, CCNP, COX10-DT, ZNF875, TMEM65, LINC-PINT, H2BC4, GTF3C2-AS1, IKZF5, FAM180A, ZGLP1, E2F5, GPBP1, ANKZF1, CPEB3, ZKSCAN2-DT, CCDC154, LOC100505851, CUZD1, H2BC5, KLHL24, FOXP1-DT, ARHGEF7,
KLK14, CNOT6L, FGF17, RPS6P25, WNT5A, TFAP2A, YIPF4, LOC100130691, TBPL1, MCF2, FNDC5, DISP3, ATP6V1B1, ADAMTSL2, IDI2-AS1, ANKAR, CHMP3-AS1, BNIP3, PTPRT, HINFP, ZBTB44, HDAC5, TMEM63C, BEX5, GFRA3,
EDA2R, H2AC6, FGF9, KIAA1191, CREBRF, ZBTB25, ASXL3, SRCIN1, KYAT1, LINC00449, GNRH1, ONECUT2, ZNF90, NOTCH4, DLL4, OLMALINC, HLA-F-AS1, MSANTD2, KBTBD11, THAP2, HBA2, RFTN2, RHOXF1-AS1, KCNMB2, CENPQ,
KCNH1, TRIM52, GLI1, ZNF692, CPT1B, CLEC2D, ABCA2, LY6S-AS1, LRRC3B, USP3-AS1, CD69, BAG4, TCIM, RAPGEF3, PLA2G4B, CLK3, HBB, LRRC37B, LINC00847, TVP23C, CDK14, PAG1, KCTD1, P4HA1, LTBP2,
FAM193B, CEL, TRPM3, BMP7, CD36, UBE2B, NOL3, ARHGAP21, PROX1, ADRA1B, IFRD1, THEM4, IQSEC3, BDNF-AS, WDFY3-AS2, KLRD1, ZNF680, PDE1C, ARAP2, SLC22A15, ALDOB, SLC25A21-AS1, STAMBPL1, PCDH9, HAUS3,
PKP4-AS1, CNIH3, OSER1-DT, CSRNP3, FOXD2, ATP6V1C2, ADRA2B, TMEM42, ZNF630, FAM163A, IP6K3, ENHO, TMEM81, LINC01772, SRP14-DT, ZNF785, ZNF253, FBXL20, ZNF514

Decreased expression (250):
SF3B4, PCBP1, CSTF2T, CHAMP1, AAR2, TRMT10C, CHERP, CLP1, UTP3, ZBTB45, PSMC2, KBTBD4, RTL6, PUF60, KTI12, MFAP1, RUVBL1, NHLRC1, TOE1, RPUSD2, INTS5, TMEM185B, DNAAF5, UQCC4, TSPYL5,
PPAN, FASTKD2, AIMP2, RAN, HNRNPA0, PHETA2, ABCF1, EID2, PA2G4, PTAFR, MOCS3, PRPF6, SMIM12, FBXL18, VPS18, FADD, MAGOH, PBDC1, DDX28, PSMC4, NCBP2AS2, PSPC1, SNRNP40, FASTKD5, IPO4,
NUCLEOLIN, GSPT2, LCMT2, ERH, KHSRP, DNAJC30, M6PR, PSMD7, HNRNPH2, POLE3, POP1, PSMD11, TSR1, NAGA, UFSP1, IRF2BPL, HR, PSMB2, SENP3, EEF2KMT, MRPS17, PAICS, NOP56, CCR1, RIOX1,
ZC3H18, NOP9, AKAP8, WBP11, PTRH1, TRIM21, TP53RK, PSME3, ZBTB39, CCT2, C14orf119, SPRTN, PSMC1, KIFBP, TRMT6, ZFP41, SMG8, PRMT6, ZNF689, HNRNPAB, MIR17HG, QRICH1, EWSR1, MTA2, HNRNPF,
RBM12, PARP1, DOHH, RPL7L1, PSMA5, DHX30, NIP7, XRCC5, PRMT5, EXO5, GPATCH4, ELAC2, HENMT1, EIF3B, ZNF324, SUPT16H, YTHDF1, MRPS18C, POLR1C, RNF26, LLPH, POLR1B, TRAPPC12, CEBPZ, COA7,
RBM15B, EIF4G1, YTHDF2, RIPK1, CDC123, BYSL, EPPK1, PPP1R8, DDX18, GAR1, ADRM1, TBL3, HNRNPK, TWNK, ENO1, SLC4A1AP, H2AX, FAM171A1, TGS1, NAT10, CCAR2, INO80, PSMD1, TBCC, ZC3H4,
NOP16, TFIP11, KPNA2, CCT7, SSBP1, BMS1, URB2, GTF3C4, RAVER1, HSPBP1, RHOBTB2, ZNF747, SF3A3, ZCCHC3, LANCL2, NUP93, HCFC1, ZNF551, RRS1, PDE12, SIGMAR1, TAF6L, SIGLEC7, RBM42, PTCD1,
PSMA4, FUS, COA4, POLR2D, UMPS, C1QBP, SNRPB2, NUP107, VCP, CFL1, GRWD1, RBM8A, PSMA3, TP53, LINC02610, EBNA1BP2, RNF25, MIR22HG, FEN1, THUMPD3, BLOC1S4, PAK1IP1, PRCC, ALYREF, EIF1AD,
HPS6, POLR1A, GNL2, ABT1, XRCC6, TXNDC9, SNRPD1, RRM1, BRIX1, PSMD13, CCT3, ZNF574, USP5, GTF2H3, EIF2S1, IWS1, GLYR1, TOMM40L, MPHOSPH10, E2F3, KIF24, HNRNPM, PSMG1, NUP62, KDM1A,
DAG1, DNPH1, ATIC, ADO, NOL11, AIMP1, NUP37, DCAF1, CCT6A, POLR2B, ZBTB7A, SSB, GPI, CTR9, POLR1F, CIRBP-AS1, NACC1, USP10, NIFK, SMU1, MRPL57, ZNF518B, NSUN2, TYW2, TRIOBP
